Organism: Homo sapiens
Source: Enrichr library DisGeNET
Set type: genes associated with a disease
Resource: https://www.disgenet.org

Genes (13):
- SOX9 (SRY-box transcription factor 9)
- COL11A1 (collagen type XI alpha 1 chain)
- TGDS (TDP-glucose 4,6-dehydratase)
- SNRPB (small nuclear ribonucleoprotein polypeptides B and B1)
- BTK (Bruton tyrosine kinase)
- COL11A2 (collagen type XI alpha 2 chain)
- RBM10 (RNA binding motif protein 10)
- COL2A1 (collagen type II alpha 1 chain)
- PEX16 (peroxisomal biogenesis factor 16)
- NFIX (nuclear factor I X)
- MYMK (myomaker, myoblast fusion factor)
- EDN1 (endothelin 1)
- FLNA (filamin A)

Gene list: Glossoptosis
